Disease: low tension glaucoma
Species: Rattus norvegicus
Database: Alliance of Genome Resources disease annotations
Description: An open-angle glaucoma characterized by increased intrinsic resistance to aqueous outflow without known secondary causes, an anatomically narrow anterior chamber angle, or elevated intraocular pressure compared to the average population. Normal tension glaucoma has symptom progressive decreased vision and progressive loss of peripheral vision.
Identifier: DOID:13544
Synonyms: low tension glaucomas
Parent terms: is a open-angle glaucoma; is a optic nerve disease
Evidence codes: IDA direct assay; IEA electronic annotation

Associated genes (17):
- Tbk1 (TANK-binding kinase 1): implicated via orthology, IEA based on TBK1 (Hsa)
- Crp (C-reactive protein): marker via orthology, IEA based on CRP (Hsa)
- Sod1 (superoxide dismutase 1): implicated via orthology, IEA based on Sod1 (Mmu) | marker via orthology, IEA based on SOD1 (Hsa)
- Tp53 (tumor protein p53): implicated via orthology, IEA based on TP53 (Hsa)
- Optn (optineurin): implicated via orthology, IEA based on Optn (Mmu); IEA based on OPTN (Hsa)
- Tlr4 (toll-like receptor 4): implicated via orthology, IEA based on TLR4 (Hsa)
- Slc1a1 (solute carrier family 1 member 1): implicated via orthology, IEA based on Slc1a1 (Mmu)
- Slc1a3 (solute carrier family 1 member 3): implicated via orthology, IEA based on Slc1a3 (Mmu)
- Tnf (tumor necrosis factor): implicated via orthology, IEA based on TNF (Hsa)
- Bdnf (brain-derived neurotrophic factor): marker via orthology, IEA based on BDNF (Hsa)
- Cav2 (caveolin 2): implicated via orthology, IEA based on CAV2 (Hsa)
- Cav1 (caveolin 1): implicated via orthology, IEA based on CAV1 (Hsa)
- Edn1 (endothelin 1): marker via orthology, IEA based on EDN1 (Hsa)
- Apoe (apolipoprotein E): implicated via orthology, IEA based on APOE (Hsa)
- Hspd1 (heat shock protein family D (Hsp60) member 1): implicated, IDA PMID:20858111
- Myoc (myocilin): implicated via orthology, IEA based on MYOC (Hsa)
- Adrb1 (adrenoceptor beta 1): implicated via orthology, IEA based on ADRB1 (Hsa)
